EEIG2 (Homo sapiens): relations recorded in curated interaction databases

EEIG2 interacts with DPF2 (BioGRID) [PMID 28533407]; ELAVL1 (BioGRID) [PMID 19322201]; ESR2 (BioGRID) [PMID 29509190]; MPP1 (IntAct/BioGRID) [PMID 26496610]; PRDM5 (IntAct/BioGRID) [PMID 28514442, 33961781]; RIOK1 (BioGRID) [PMID 21081503]; RNF113A (BioGRID) [PMID 35819319]; THOC2 (IntAct/BioGRID) [PMID 26496610]; TRIM25 (BioGRID) [PMID 29117863]; UBE2O (BioGRID) [PMID 34921745]; VPS26A (IntAct/BioGRID) [PMID 26496610].